Melanosis
Homo sapiens, DisGeNET, all sources

UMLS: C0025209
Class: Disease or Syndrome

Score 0.3 or more (1):
- ALDH2 (aldehyde dehydrogenase 2 family member)

Score 0.1 to 0.3 (10):
- MC1R (melanocortin 1 receptor)
- FANCA (FA complementation group A)
- IRF4 (interferon regulatory factor 4)
- EIF6 (eukaryotic translation initiation factor 6)
- TYR (tyrosinase)
- SLC45A2 (solute carrier family 45 member 2)
- BNC2 (basonuclin zinc finger protein 2)
- SPATA33 (spermatogenesis associated 33)
- PPARGC1B (PPARG coactivator 1 beta)
- HSPA12A (heat shock protein family A (Hsp70) member 12A)

Score below 0.1, mostly text-mined (15):
- NRAS (NRAS proto-oncogene, GTPase)
- RET (ret proto-oncogene)
- APEX1 (apurinic/apyrimidinic endodeoxyribonuclease 1)
- BRAF (B-Raf proto-oncogene, serine/threonine kinase)
- CSF2 (colony stimulating factor 2)
- EDN1 (endothelin 1)
- HGF (hepatocyte growth factor)
- LAMC2 (laminin subunit gamma 2)
- MET (MET proto-oncogene, receptor tyrosine kinase)
- OGG1 (8-oxoguanine DNA glycosylase)
- PDCD1 (programmed cell death 1)
- XRCC1 (X-ray repair cross complementing 1)
- IKBKG (inhibitor of nuclear factor kappa B kinase regulatory subunit gamma)
- OSMR (oncostatin M receptor)
- GIPC1 (GIPC PDZ domain containing family member 1)
